Gene set: ncRNA 3'-end processing (GO:0043628)
Species: Caenorhabditis elegans
Database: WormEnrichr library Coexpression Predicted GO Biological Process 2018
Set type: genes predicted for the term from their co-expression with genes already linked to it

Genes (131):
- npp-6 (NUP160 middle TPR domain-containing protein)
- catp-6 (Cation-transporting ATPase 13A3;Cation-transporting P-type ATPase N-terminal domain-containing protein;putative cation-transporting ATPase catp-6)
- fbf-1 (Fem-3 mRNA-binding factor 1)
- sep-1 (Separin homolog sep-1)
- rad-51 (DNA repair protein RAD51 homolog)
- orc-1 (Origin recognition complex subunit 1)
- ddb-1 (DNA damage-binding protein 1)
- hpr-17 (uncharacterized protein)
- lex-1 (Tat-binding homolog 7)
- plk-1 (Serine/threonine-protein kinase plk-1)
- clk-2 (Telomere length regulation protein clk-2)
- tbc-2 (PH domain-containing protein)
- pigg-1 (GPI ethanolamine phosphate transferase 2;GPI ethanolamine phosphate transferase 2 C-terminal domain-containing protein)
- ufd-3 (PUL domain-containing protein;Ubiquitin fusion degradation protein 3 homolog)
- apc-1 (Anaphase-promoting complex subunit 1)
- met-2 (Histone-lysine N-methyltransferase met-2)
- tbcd-1 (Tubulin-specific chaperone D)
- drh-3 (Helicase ATP-binding domain-containing protein)
- npp-10 (Nuclear pore complex protein Nup98)
- npp-5 (Nuclear pore complex protein 5)
- cec-10 (Chromo domain-containing protein)
- cpb-3 (Cytoplasmic polyadenylation element-binding protein 3)
- usip-1 (U6 snRNA-specific terminal uridylyltransferase)
- ulp-2 (Ubiquitin-like protease 2;Ubiquitin-like protease family profile domain-containing protein)
- wapl-1 (WAPL domain-containing protein;Wings apart-like protein homolog 1)
- nol-9 (Polynucleotide 5'-hydroxyl-kinase nol-9)
- prg-1 (Piwi-like protein 1)
- hcp-2 (HoloCentric chromosome binding Protein)
- ego-1 (RNA-directed RNA polymerase)
- nos-1 (Nanos-type domain-containing protein)
- ubr-5 (E3 ubiquitin-protein ligase UBR5)
- drsh-1 (Ribonuclease 3)
- scc-1 (Sister chromatid cohesion protein 1)
- hira-1 (Protein HIRA;Protein HIRA-like C-terminal domain-containing protein)
- tbck-1 (TBC domain-containing protein kinase-like protein)
- pgap-1 (GPI inositol-deacylase)
- fem-3 (Sex-determination protein fem-3)
- natc-1 (Protein MAK10 homolog)
- him-3 (HORMA domain-containing protein)
- daf-18 (Phosphatidylinositol 3,4,5-trisphosphate 3-phosphatase and dual-specificity protein phosphatase daf-18)
- rod-1 (Kinetochore-associated protein rod-1)
- C17G10.1 (uS12 prolyl 3-hydroxylase)
- mtr-4 (mRNA transport homolog 4)
- smgl-2 (ATP-dependent RNA helicase DHX34)
- npp-14 (Nuclear pore complex protein 14)
- mes-4 (Histone-lysine N-methyltransferase mes-4)
- tbg-1 (Tubulin gamma chain)
- ima-1 (Importin subunit alpha-1)
- spd-2 (Spindle-defective protein 2)
- czw-1 (Centromere/kinetochore protein zw10 homolog)
- ulp-1 (Sentrin-specific protease)
- coh-4 (Rad21/Rec8-like protein C-terminal eukaryotic domain-containing protein)
- cfp-1 (CXXC-type zinc finger protein 1)
- puf-8 (PUM-HD domain-containing protein)
- apc-17 (Anaphase-promoting complex subunit 1)
- T16G12.6 (Exportin-T)
- rsa-2 (Regulator of spindle assembly protein 2)
- ani-2 (Anillin-like protein 2)
- usp-46 (Ubiquitin carboxyl-terminal hydrolase 46)
- polq-1 (DNA polymerase theta)
- msh-6 (DNA mismatch repair protein)
- drp-1 (Dynamin-1-like protein drp-1)
- msh-5 (MutS protein homolog 5)
- mog-7 (GCF C-terminal domain-containing protein)
- rrf-3 (RNA-directed RNA polymerase)
- pole-1 (DNA polymerase epsilon catalytic subunit)
- klp-19 (Kinesin-like protein klp-19)
- athp-2 (Bromodomain adjacent to zinc finger domain protein 1A)
- nop-1 (Pseudocleavage protein nop-1)
- fan-1 (Fanconi-associated nuclease;Fanconi-associated nuclease 1 homolog)
- sart-3 (Spliceosome associated factor 3, U4/U6 recycling protein)
- mre-11 (Double-strand break repair protein mre-11)
- cdk-11.1 (Cyclin-dependent kinase 11.1)
- inx-14 (Innexin-14)
- sin-3 (Paired amphipathic helix protein sin-3)
- isw-1 (Chromatin-remodeling complex ATPase chain isw-1)
- ztf-8 (C2H2-type domain-containing protein)
- rcor-1 (REST corepressor rcor-1)
- pash-1 (DRBM domain-containing protein)
- mut-14 (RNA helicase)
- npp-21 (TPR_MLP1_2 domain-containing protein)
- rga-3 (Rho-GAP domain-containing protein)
- rad-50 (DNA repair protein rad-50;Zinc-hook domain-containing protein)
- coh-3 (Rad21/Rec8-like protein C-terminal eukaryotic domain-containing protein)
- ani-1 (Anillin-like protein 1)
- snpc-1.2 (SNAPc (Small Nuclear RNA Activating Complex) homolog)
- cku-70 (Ku domain-containing protein)
- rtel-1 (Regulator of telomere elongation helicase 1 homolog)
- dna-2 (DNA replication ATP-dependent helicase/nuclease DNA2)
- fcd-2 (FANCD2)
- cdc-25.1 (M-phase inducer phosphatase cdc-25.1)
- F56D2.2 (RBR-type E3 ubiquitin transferase)
- tdpt-1 (5'-tyrosyl-DNA phosphodiesterase)
- tim-1 (Protein timeless homolog)
- pold-1 (DNA polymerase delta catalytic subunit)
- tpp-2 (Tripeptidyl-peptidase 2)
- zyg-9 (Zygote defective protein 9)
- F52B5.2 (Protein kinase domain-containing protein)
- sun-1 (Sun domain-containing protein 1)
- mus-101 (BRCT domain-containing protein)
- msh-2 (DNA mismatch repair proteins mutS family domain-containing protein)
- aos-1 (SUMO-activating enzyme subunit aos-1)
- nmy-2 (Myosin-11)
- eri-1 (3'-5' exonuclease eri-1)
- nfi-1 (Nuclear factor I family protein)
- F52C6.3 (Ubiquitin-like domain-containing protein)
- atl-1 (Serine/threonine-protein kinase ATR;non-specific serine/threonine protein kinase)
- htp-3 (HORMA domain-containing protein)
- him-1 (Structural maintenance of chromosomes protein 1)
- spd-5 (Spindle-defective protein 5)
- bmk-1 (Kinesin-like protein)
- npp-15 (Nuclear pore complex protein 15)
- glp-1 (glp-1/Notch intracellular domain)
- dcr-1 (Death-promoting deoxyribonuclease)
- K12D12.5 (RNase H domain-containing protein)
- hsr-9 (Protein hsr-9)
- exo-1 (Exonuclease 1)
- him-17 (High Incidence of Males (increased X chromosome loss))
- gon-4 (GON-4-like protein)
- parg-1 (Poly(ADP-ribose) glycohydrolase 1;poly(ADP-ribose) glycohydrolase)
- gly-14 (Alpha-1,3-mannosyl-glycoprotein 2-beta-N-acetylglucosaminyltransferase)
- F25G6.9 (Signal recognition particle 14 kDa protein)
- smc-4 (Structural maintenance of chromosomes protein 4)
- elpc-1 (Elongator complex protein 1)
- aspm-1 (Calponin-homology (CH) domain-containing protein)
- wrn-1 (ATP-dependent helicase wrn-1)
- aap-1 (SH2 domain-containing protein)
- wee-1.3 (Membrane-associated tyrosine- and threonine-specific cdc2-inhibitory kinase wee-1.3)
- pig-1 (Maternal embryonic leucine zipper kinase)
- cep-1 (Transcription factor cep-1)
- gld-3 (Defective in germ line development protein 3)
